photosynthesis
Arabidopsis thaliana, Gene Ontology annotations

The synthesis by organisms of organic chemical compounds, especially carbohydrates, from carbon dioxide (CO2) using energy obtained from light rather than from the oxidation of chemical compounds.

Identifier: GO:0015979
Parent terms: is a metabolic process
Child terms with annotated genes: photosynthesis, light reaction (149); photosynthesis, dark reaction (19)
Aspect: biological process
Evidence codes: IBA biological aspect of ancestor; IDA direct assay; IEA electronic annotation; IEP expression pattern; IGI genetic interaction; IMP mutant phenotype; NAS non-traceable author statement; TAS traceable author statement

Genes annotated directly (42):
- APO1 (APO RNA-binding protein (DUF794)): acts upstream of or within, IMP PMID:15494558
- AT1G12000 (Phosphofructokinase family protein): acts upstream of or within, IMP PMID:19533038 | involved in, IBA; IEA
- AT1G20950 (Phosphofructokinase family protein): acts upstream of or within, IMP PMID:19533038 | involved in, IBA; IEA
- AT1G76550 (Phosphofructokinase family protein): acts upstream of or within, IMP PMID:19533038 | involved in, IBA; IEA
- AT2G04700 (ferredoxin thioredoxin reductase catalytic beta chain family protein): involved in, IBA
- AT2G31040 (ATP synthase protein I-like protein): involved in, IMP PMID:36250886
- AT3G14395 (uncharacterized protein): acts upstream of or within, IDA PMID:28649257
- AT3G58830 (haloacid dehalogenase (HAD) superfamily protein): involved in, IMP PMID:27541283
- AT5G15802 (chaperone): acts upstream of or within, IDA PMID:28572458
- ATPD (F-type H+-transporting ATPase subunit delta): acts upstream of or within, IMP PMID:12970486
- CA1 (carbonic anhydrase 1): involved in, IMP PMID:18434607
- CLPP6 (CLP protease proteolytic subunit 6): acts upstream of or within, IMP PMID:16980539
- CS26 (cysteine synthase 26): acts upstream of or within, IMP PMID:20179139
- FBP (Inositol monophosphatase family protein): acts upstream of or within, IMP PMID:18811733 | involved in, IEA
- FER1 (ferretin 1): acts upstream of or within, IGI with FER4, FER3 PMID:18826427
- FER3 (ferritin 3): acts upstream of or within, IGI with FER4, FER1 PMID:18826427
- FER4 (ferritin 4): acts upstream of or within, IGI with FER3, FER1 PMID:18826427
- GPT2 (glucose-6-phosphate/phosphate translocator 2): acts upstream of or within, IMP PMID:19939944
- HCEF1 (high cyclic electron flow 1): acts upstream of or within, IMP PMID:15448173 | involved in, IEA
- LHCB3 (light-harvesting chlorophyll B-binding protein 3): acts upstream of or within, IMP PMID:19880802
- LHCB5 (light harvesting complex of photosystem II 5): acts upstream of or within, IMP PMID:18381925
- LHCB6 (light harvesting complex photosystem II subunit 6): acts upstream of or within, NAS PMID:11340191; IMP PMID:18381925
- MEE51 (Phosphofructokinase family protein): acts upstream of or within, IMP PMID:19533038 | involved in, IBA; IEA
- NARA5 (pfkB-like carbohydrate kinase family protein): acts upstream of or within, IMP PMID:19587101
- ndhA (NADH dehydrogenase subunit 1): acts upstream of or within, TAS PMID:8768377
- ndhC (NADH dehydrogenase subunit 3): acts upstream of or within, TAS PMID:8768377
- ndhG (NADH dehydrogenase subunit 6): acts upstream of or within, TAS PMID:8768377
- ndhI (NADH dehydrogenase subunit I): acts upstream of or within, TAS PMID:8768377
- PDE327 (FAD/NAD(P)-binding oxidoreductase family protein): acts upstream of or within, IMP PMID:20485571 | involved in, IBA
- PHYB (phytochrome B): acts upstream of or within, IMP PMID:19363093
- psaA (photosystem I P700 chlorophyll a apoprotein A1): acts upstream of or within, TAS PMID:10482661 | involved in, IEA
- psaC (photosystem I subunit VII): acts upstream of or within, IEP PMID:10792827 | involved in, IEA; IBA
- PSAG (photosystem I subunit G): acts upstream of or within, IMP PMID:11707465 | involved in, IEA
- PTAC15 (plastid transcriptionally active 15): acts upstream of or within, IDA PMID:31685645
- PUMP1 (plant uncoupling mitochondrial protein 1): acts upstream of or within, IMP PMID:17148605
- RBCS1A (ribulose bisphosphate carboxylase small chain 1A): acts upstream of or within, IMP PMID:22223809
- RBCS3B (Ribulose bisphosphate carboxylase (small chain) family protein): acts upstream of or within, IMP PMID:22223809
- RSH1 (RELA/SPOT homolog 1): acts upstream of or within, IDA PMID:26908759
- RSH3: acts upstream of or within, IDA PMID:26908759
- STZ (salt tolerance zinc finger): acts upstream of or within, IMP PMID:18156220
- WTF1 (Ubiquitin carboxyl-terminal hydrolase family protein): acts upstream of or within, IMP PMID:19251672
- ZKT (protein containing PDZ domain, a K-box domain, and a TPR region): acts upstream of or within, IMP PMID:25587003

Genes annotated directly: involved in, IEA (63):
- AT1G74470 (Pyridine nucleotide-disulfide oxidoreductase family protein)
- AT1G76450 (Photosystem II reaction center PsbP family protein)
- AT1G77090 (thylakoid lumenal protein (Mog1/PsbP/DUF1795-like photosystem II reaction center PsbP family protein))
- AT2G28605 (Photosystem II reaction center PsbP family protein)
- AT3G05410 (Photosystem II reaction center PsbP family protein)
- AT3G63540 (thylakoid lumenal protein (Mog1/PsbP/DUF1795-like photosystem II reaction center PsbP family protein))
- AT5G27390 (tagatose-6-phosphate ketose/aldose isomerase, putative (Mog1/PsbP/DUF1795-like photosystem II reaction center PsbP family protein))
- CRD1 (dicarboxylate diiron protein, putative (Crd1))
- FNR1 (ferredoxin-NADP[+]-oxidoreductase 1)
- FNR2 (ferredoxin-NADP[+]-oxidoreductase 2)
- FTRA1 (ferredoxin/thioredoxin reductase subunit A (variable subunit) 1)
- FTRA2 (ferredoxin/thioredoxin reductase subunit A (variable subunit) 2)
- petA (cytochrome f)
- petB (cytochrome b6)
- petD (cytochrome b6/f complex subunit IV)
- PnsL1 (PsbP-like protein 2)
- PnsL2 (PsbQ-like 2)
- PnsL3 (PsbQ-like 1)
- PPD1
- PPD5 (PsbP domain protein (Mog1/PsbP/DUF1795-like photosystem II reaction center PsbP family protein))
- PPD6 (thylakoid lumenal protein (Mog1/PsbP/DUF1795-like photosystem II reaction center PsbP family protein))
- PPL1 (PsbP-like protein 1)
- PQL3 (PsbQ-like 3)
- psaB (photosystem I P700 chlorophyll a apoprotein A2)
- PSAD-1 (photosystem I subunit D-1)
- PSAD-2 (photosystem I subunit D-2)
- PSAE-1 (Photosystem I reaction centre subunit IV / PsaE protein)
- PSAE-2 (photosystem I subunit E-2)
- PSAF (photosystem I subunit F)
- PSAH-1 (photosystem I subunit H-1)
- PSAH2 (photosystem I subunit H2)
- psaI (photosystem I subunit VIII)
- psaJ (photosystem I subunit IX)
- PSAK (photosystem I subunit K)
- PSAL (photosystem I subunit l)
- PSAN (photosystem I reaction center subunit PSI-N, chloroplast, putative / PSI-N, putative (PSAN))
- PSB28 (photosystem II reaction center PSB28 protein)
- PSB29 (photosystem II reaction center PSB29 protein)
- psbA (photosystem II protein D1)
- psbB (photosystem II 47 kDa protein)
- psbC (photosystem II 44 kDa protein)
- psbD (photosystem II protein D2)
- psbE (photosystem II protein V)
- psbF (photosystem II protein VI)
- psbH (photosystem II protein H)
- psbI (photosystem II protein I)
- psbJ (photosystem II protein J)
- psbK (photosystem II protein K)
- psbL (photosystem II protein L)
- psbM (photosystem II protein M)
- psbN (photosystem II protein N)
- PSBP-1 (photosystem II subunit P-1)
- PSBP-2 (photosystem II subunit P-2)
- PSBQ-2 (photosystem II subunit Q-2)
- PSBQA (photosystem II subunit QA)
- PSBR (photosystem II subunit R)
- psbT (photosystem II protein T)
- PSBW (photosystem II reaction center W)
- PSBX (photosystem II subunit X)
- PSBY (photosystem II BY)
- psbZ (photosystem II protein Z)
- ycf3 (photosystem I assembly protein Ycf3)
- ycf4 (photosystem I assembly protein Ycf4)

Shown not to apply (1):
- KCO6 (Ca2+ activated outward rectifying K+ channel 6): acts upstream of or within, IMP PMID:31053658

Further genes annotated to more specific terms (123):
ndhB, NdhL, EDA3, EGY1, HCF243, ATPC1, RBCS1B, AT5G59400, PRK, TLP18.3, LHCB2.1, AT3G60750, PGRL1B, PSBO2, PSBO1, PGR5-LIKE A, ndhH, TIM, NFU3, ENH1, LHCA3, HCF173, FED A, RBCS2B, AT5G28450,
ndhE, RSH4, AT2G45290, AT3G46610, GAPA-2, AT3G22690, AT3G56010, FTSH1, VAR1, PGK1, HCF244, AT4G02530, VAR2, ndhK, ACDO1, GAPA, DEG1, CEST, LHCB4.2, GAPB, Lhca6, CAB2, PnsB3, CP12-2, PGR7,
LHCB2.2, DEG2, AT1G54500, TAAC, DEG5, TROL, LHCB4.3, LHCA4, PGP1, Lhca5, LHCA2, LHCA1, AT3G09490, LPA1, PAA2, RPE, AT1G71500, APE1, NDF5, FRO7, SEP2, LHCB4.1, PnsB4, AT4G37230, PnsB1,
SIGE, LHB1B1, NdhS, PETC, ABC4, AT4G20190, LPA19, CRR3, SBPASE, PAA1, PTAC3, CYP38, CAB3, LQY1, AT5G35100, LTO1, LHCB2.3, AT3G61320, DEG8, HCF136, AT1G56190, PDE329, ATAB2, AT2G34910, AT1G64150,
OTP51, rbcL, AT3G60370, TAP38, CRR1, LHB1B2, PSI-P, EMB3119, PGR5, CAB1, PAM68, AT1G22700, AT2G45870, PSB27, PSAO, OHP, ndhJ, AT5G44660, CPFTSY, AT1G78995, OHP2, PnsB2, AT1G76570
